Organism: Schizosaccharomyces pombe
Source: Gene Ontology annotations
Aspect: biological process
Evidence codes: IBA biological aspect of ancestor

Genes annotated directly (1):
- SPOM_SPAC17C9.11C (zf-C2H2 type zinc finger protein/UBA domain protein): involved in, IBA

GO term: negative regulation of protein ubiquitination
Any process that stops, prevents, or reduces the frequency, rate or extent of the addition of ubiquitin groups to a protein.
Identifier: GO:0031397
Synonyms: down regulation of protein ubiquitination; down-regulation of protein ubiquitination; downregulation of protein ubiquitination
Parent terms: is a regulation of protein ubiquitination; is a negative regulation of protein modification by small protein conjugation or removal
Regulates: negatively regulates protein ubiquitination
